Organism: Homo sapiens
Source: TFLink, small- and large-scale evidence

Targets (6):
H2AC11, H2BC4, H2BC5, H3C1, H4C1, WDR74

Transcription factor: COIL (coilin)
